# regulation of mRNA 3'-end processing

Organism: Homo sapiens
Source: Harmonizome dataset GO Biological Process Annotations 2025
Set type: biological process
Association: gene-biological process associations from curated gene annotations
Measurement: association by literature curation

Any process that modulates the frequency, rate or extent of mRNA 3'-end processing, any process involved in forming the mature 3' end of an mRNA molecule. (Gene Ontology, GO_0031440)

Genes (9):
AHCYL1, CDC73, DHX36, BARD1, NCBP2, CPEB1, NCBP1, CDK9, ZFP36L1

Link: http://amigo.geneontology.org/amigo/term/GO:0031440
